ATP-dependent citrate lyase complex
Rattus norvegicus, Gene Ontology annotations

A protein complex that catalyzes the cleavage of citrate into oxaloacetate and acetyl-CoA.

Identifier: GO:0140615
Parent terms: is a transferase complex
Aspect: cellular component
Evidence codes: ISO sequence orthology

Genes annotated directly (1):
- Acly (ATP citrate lyase): part of, ISO
